# PFKFB3

Organism: Homo sapiens
Source: miEAA, NPInter mature

microRNAs (57):
- hsa-miR-93-3p
- hsa-miR-506-3p
- hsa-miR-516a-3p
- hsa-miR-940
- hsa-miR-98-5p
- hsa-miR-96-3p
- hsa-miR-454-3p
- hsa-miR-708-3p
- hsa-miR-519a-3p
- hsa-miR-516b-3p
- hsa-miR-3065-3p
- hsa-miR-301a-3p
- hsa-miR-28-3p
- hsa-miR-150-3p
- hsa-miR-3173-3p
- hsa-miR-519d-3p
- hsa-miR-519b-3p
- hsa-miR-4295
- hsa-miR-3196
- hsa-miR-3185
- hsa-miR-19a-3p
- hsa-miR-17-3p
- hsa-miR-20a-3p
- hsa-miR-130b-3p
- hsa-miR-1271-5p
- hsa-miR-124-3p
- hsa-miR-939-5p
- hsa-miR-377-3p
- hsa-miR-620
- hsa-miR-432-3p
- hsa-miR-519c-3p
- hsa-miR-1180-3p
- hsa-miR-3155a
- hsa-miR-216b-5p
- hsa-miR-3139
- hsa-miR-526b-3p
- hsa-miR-3127-5p
- hsa-miR-1270
- hsa-miR-589-3p
- hsa-miR-224-3p
- hsa-miR-548t-5p
- hsa-miR-106b-3p
- hsa-miR-1266-5p
- hsa-miR-4284
- hsa-miR-1207-3p
- hsa-miR-106a-3p
- hsa-miR-301b-3p
- hsa-miR-4266
- hsa-miR-205-3p
- hsa-miR-1182
- hsa-miR-3180-3p
- hsa-miR-20b-3p
- hsa-miR-3169
- hsa-miR-3666
- hsa-miR-19b-1-5p
- hsa-miR-3191-3p
- hsa-miR-130a-3p
